Organism: Mus musculus (genes given as human orthologs)
Source: Harmonizome dataset MPO Gene-Phenotype Associations
Set type: phenotype
Association: gene-phenotype associations from phenotyping studies of knockout mice
Measurement: association by various assays depending on phenotype

Genes (50):
- ADGRG6 (adhesion G protein-coupled receptor G6)
- AGA (aspartylglucosaminidase)
- AGRN (agrin)
- ATF2 (activating transcription factor 2)
- ATP2B2 (ATPase plasma membrane Ca2+ transporting 2)
- ATP7A (ATPase copper transporting alpha)
- ATP8A2 (ATPase phospholipid transporting 8A2)
- BDNF (brain derived neurotrophic factor)
- CACNA1A (calcium voltage-gated channel subunit alpha1 A)
- CACNB4 (calcium voltage-gated channel auxiliary subunit beta 4)
- CDK4 (cyclin dependent kinase 4)
- CLCN1 (chloride voltage-gated channel 1)
- CNTN1 (contactin 1)
- CNTNAP1 (contactin associated protein 1)
- CYCS (cytochrome c, somatic)
- DNM1 (dynamin 1)
- DST (dystonin)
- DYNC1H1 (dynein cytoplasmic 1 heavy chain 1)
- EFNB3 (ephrin B3)
- EGR2 (early growth response 2)
- EPHA4 (EPH receptor A4)
- ETV1 (ETS variant transcription factor 1)
- ETV4 (ETS variant transcription factor 4)
- GAL3ST1 (galactose-3-O-sulfotransferase 1)
- GALC (galactosylceramidase)
- GARS1 (glycyl-tRNA synthetase 1)
- GLI2 (GLI family zinc finger 2)
- GRM1 (glutamate metabotropic receptor 1)
- HTT (huntingtin)
- KCNN2 (potassium calcium-activated channel subfamily N member 2)
- L1CAM (L1 cell adhesion molecule)
- LAMA4 (laminin subunit alpha 4)
- LDB3 (LIM domain binding 3)
- LOC102723475 (potassium voltage-gated channel subfamily E regulatory subunit 1B)
- LPIN1 (lipin 1)
- MID1 (midline 1)
- MYO5A (myosin VA)
- NTF3 (neurotrophin 3)
- NTRK3 (neurotrophic receptor tyrosine kinase 3)
- PARK7 (Parkinsonism associated deglycase)
- PLA2G6 (phospholipase A2 group VI)
- PSAP (prosaposin)
- RORA (RAR related orphan receptor A)
- SCN8A (sodium voltage-gated channel alpha subunit 8)
- SHC1 (SHC adaptor protein 1)
- SLC12A6 (solute carrier family 12 member 6)
- SPG7 (SPG7 matrix AAA peptidase subunit, paraplegin)
- TRPC3 (transient receptor potential cation channel subfamily C member 3)
- VAMP1 (vesicle associated membrane protein 1)
- ZIC1 (Zic family zinc finger 1)

Gene list: impaired limb coordination
reduced ability to organize limb movements to execute complex maneuvers, such as walking (Mammalian Phenotype Ontology, MP_0001524)
Link: http://www.informatics.jax.org/searches/Phat.cgi?id=MP:0001524
